Set: sdc4
Organism: Homo sapiens
Source: Harmonizome dataset GeneRIF Biological Term Annotations
Set type: biological term
Association: gene-biological term associations from literature-supported statements describing functions of genes
Measurement: association by literature curation
syndecan 4. The protein encoded by this gene is a transmembrane (type I) heparan sulfate proteoglycan that functions as a receptor in intracellular signaling. The encoded protein is found as a homodimer and is a member of the syndecan proteoglycan family. This gene is found on chromosome 20, while a pseudogene has been found on chromosome 22. [provided by RefSeq, Jul 2008] (NCBI Entrez Gene Database, 6385)

Genes (21):
- MYC (MYC proto-oncogene, bHLH transcription factor)
- WNT5A (Wnt family member 5A)
- CCND1 (cyclin D1)
- SDC1 (syndecan 1)
- MYBL2 (MYB proto-oncogene like 2)
- FGFR3 (fibroblast growth factor receptor 3)
- DVL1P1 (dishevelled segment polarity protein 1 pseudogene 1)
- MDM2 (MDM2 proto-oncogene)
- EGFR (epidermal growth factor receptor)
- TRPC6 (transient receptor potential cation channel subfamily C member 6)
- LACRT (lacritin)
- YWHAB (tyrosine 3-monooxygenase/tryptophan 5-monooxygenase activation protein beta)
- IL1B (interleukin 1 beta)
- ITGB1 (integrin subunit beta 1)
- TNF (tumor necrosis factor)
- RELA (RELA proto-oncogene, NF-kB subunit)
- TGM2 (transglutaminase 2)
- SDC4 (syndecan 4)
- IGF1R (insulin like growth factor 1 receptor)
- HPSE (heparanase)
- FN1 (fibronectin 1)
